Organism: Homo sapiens
Source: Comparative Toxicogenomics Database

Marker or mechanism genes (4):
- BMS1 (BMS1 ribosome biogenesis factor): OMIM 107600
- GJB6 (gap junction protein beta 6): OMIM 129500
- ITGB4 (integrin subunit beta 4): PMID 18348258
- RHOA (ras homolog family member A): PMID 31570889

Disease: Ectodermal Dysplasia
Identifier: MESH:D004476
